Senior-Loken syndrome
Danio rerio, Alliance of Genome Resources disease annotations

A syndrome characterized by progressive wasting of the filtering unit of the kidney (nephronophthisis), with or without medullary cystic renal disease, and progressive eye disease.

Identifier: DOID:0050576
Synonyms: juvenile nephronophthisis with Leber amaurosis; renal dysplasia and retinal aplasia; renal dysplasia retinal aplasia; renal-retinal syndrome; Senior-Løken syndrome
Parent terms: is a autosomal recessive disease; is a Leber congenital amaurosis; is a syndrome; is a cystic kidney disease; is a Hereditary Optic Atrophies
Child terms with annotated genes: Senior-Loken syndrome 1 (1); Senior-Loken syndrome 4 (1); Senior-Loken syndrome 5 (1); Senior-Loken syndrome 6 (1); Senior-Loken syndrome 7 (1); Senior-Loken syndrome 8 (1); Senior-Loken syndrome 9 (1)
Evidence codes: IEA electronic annotation

Associated genes (2):
- wdr19 (WD repeat domain 19): implicated via orthology, IEA based on WDR19 (Hsa)
- tmem218 (transmembrane protein 218): implicated via orthology, IEA based on Tmem218 (Mmu)

Further genes annotated to more specific terms (6):
- sdccag8 (SHH signaling and ciliogenesis regulator sdccag8)
- nphp4 (nephronophthisis 4)
- cep290 (centrosomal protein 290)
- ift54 (intraflagellar transport 54)
- nphp1 (nephronophthisis 1)
- iqcb1 (IQ motif containing B1)
